Set: Premeiotic Germ cell:Gonad
Species: Homo sapiens
Database: Enrichr library CellMarker Augmented 2021
Set type: marker genes of a cell type
Resource: http://biocc.hrbmu.edu.cn/CellMarker/

Genes (84):
- RNASEH1P1 (ribonuclease H1 pseudogene 1)
- VCX3A (variable charge X-linked 3A)
- COX7B2 (cytochrome c oxidase subunit 7B2)
- NF1P11 (neurofibromin 1 pseudogene 11)
- SLC6A10P (solute carrier family 6 member 10, pseudogene)
- NF1P6 (neurofibromin 1 pseudogene 6)
- OR8A1 (olfactory receptor family 8 subfamily A member 1)
- CT45A3 (cancer/testis antigen family 45 member A3)
- NF1P7 (neurofibromin 1 pseudogene 7)
- MAGEA4 (MAGE family member A4)
- NF1P8 (neurofibromin 1 pseudogene 8)
- PAGE2 (PAGE family member 2)
- NCOR1P2 (NCOR1 pseudogene 2)
- PRAME (PRAME nuclear receptor transcriptional regulator)
- IGHVII-44-2 (immunoglobulin heavy variable (II)-44-2 (pseudogene))
- MAGEA12 (MAGE family member A12)
- MAGEA9B (MAGE family member A9B)
- VENTXP5 (VENT homeobox pseudogene 5)
- PASD1 (PAS domain containing repressor 1)
- GTF2IP3 (general transcription factor IIi pseudogene 3)
- CT45A10 (cancer/testis antigen family 45 member A10)
- XAGE1B (X antigen family member 1B)
- MAGEB2 (MAGE family member B2)
- FAR2P4 (fatty acyl-CoA reductase 2 pseudogene 4)
- CT45A5 (cancer/testis antigen family 45 member A5)
- MAGEC1 (MAGE family member C1)
- MAGEA3 (MAGE family member A3)
- TPTE (transmembrane phosphatase with tensin homology)
- CTAG1A (cancer/testis antigen 1A)
- CCDC144NL (CCDC144A N-terminal like (pseudogene))
- CSAG4 (CSAG family member 4 (pseudogene))
- RARRES2P6 (retinoic acid receptor responder 2 pseudogene 6)
- PHF2P2 (PHD finger protein 2 pseudogene 2)
- GAGE12F (G antigen 12F)
- GTF2IP6 (general transcription factor IIi pseudogene 6)
- MAGEC2 (MAGE family member C2)
- MED15P7 (mediator complex subunit 15 pseudogene 7)
- TUFMP1 (Tu translation elongation factor, mitochondrial pseudogene 1)
- PPP1R2P10 (protein phosphatase 1 regulatory inhibitor subunit 2 pseudogene 10)
- NXF2B (nuclear RNA export factor 2B)
- SPATA31C2 (SPATA31 subfamily C member 2)
- GAGE2A (G antigen 2A)
- GAGE12J (G antigen 12J)
- MAGEA6 (MAGE family member A6)
- MAGEA1 (MAGE family member A1)
- MED15P8 (mediator complex subunit 15 pseudogene 8)
- SSX2 (SSX family member 2)
- POTEE (POTE ankyrin domain family member E)
- MED15P6 (mediator complex subunit 15 pseudogene 6)
- VCX (variable charge X-linked)
- FRG1FP (FSHD region gene 1 family member F, pseudogene)
- GAGE12G (G antigen 12G)
- USP24P1 (ubiquitin specific peptidase 24 pseudogene 1)
- MAGEA2 (MAGE family member A2)
- MAGEA2B (MAGE family member A2B)
- C2orf69P1 (chromosome 2 open reading frame 69 pseudogene 1)
- GAGE2E (G antigen 2E)
- TP53TG3B (TP53 target 3B)
- PAGE1 (PAGE family member 1)
- VCX3B (variable charge X-linked 3B)
- CT45A1 (cancer/testis antigen family 45 member A1)
- CSAG1 (chondrosarcoma associated gene 1)
- CTBP2P1 (CTBP2 pseudogene 1)
- CSAG2 (CSAG family member 2)
- NXF2 (nuclear RNA export factor 2)
- TP53TG3 (TP53 target 3)
- GAGE13 (G antigen 13)
- CTAG1B (cancer/testis antigen 1B)
- MAGEA8 (MAGE family member A8)
- SAGE1 (sarcoma antigen 1)
- MED15P1 (mediator complex subunit 15 pseudogene 1)
- TUBA3C (tubulin alpha 3c)
- TP53TG3F (TP53 target 3 family member F)
- NF1P10 (neurofibromin 1 pseudogene 10)
- CSAG3 (CSAG family member 3)
- MAGEA11 (MAGE family member A11)
- CTAG2 (cancer/testis antigen 2)
- DSCR4 (Down syndrome critical region 4)
- OR8G3 (olfactory receptor family 8 subfamily G member 3 (gene/pseudogene))
- XAGE1A (X antigen family member 1A)
- POTEF (POTE ankyrin domain family member F)
- CENPIP1 (centromere protein I pseudogene 1)
- NF1P4 (neurofibromin 1 pseudogene 4)
- BAGE2 (BAGE family member 2 (pseudogene))
